GO term: negative regulation of antigen processing and presentation of endogenous peptide antigen via MHC class I
Species: Homo sapiens
Database: Gene Ontology annotations
Description: Any process that stops, prevents or reduces the frequency, rate or extent of antigen processing and presentation of endogenous peptide antigen via MHC class I.
Identifier: GO:1904283
Synonyms: down regulation of antigen processing and presentation of endogenous peptide antigen via MHC class I; down regulation of endogenous peptide antigen processing and presentation via MHC class I; down-regulation of antigen processing and presentation of endogenous peptide antigen via MHC class I; down-regulation of endogenous peptide antigen processing and presentation via MHC class I; downregulation of antigen processing and presentation of endogenous peptide antigen via MHC class I; downregulation of endogenous peptide antigen processing and presentation via MHC class I
Parent terms: is a negative regulation of antigen processing and presentation of peptide antigen via MHC class I; is a regulation of antigen processing and presentation of endogenous peptide antigen via MHC class I
Regulates: negatively regulates antigen processing and presentation of endogenous peptide antigen via MHC class I
Aspect: biological process
Evidence codes: IGI genetic interaction

Genes annotated directly (1):
- HFE (homeostatic iron regulator): involved in, IGI with HLA-A PMID:24643698
